Organism: Arabidopsis thaliana
Source: Plant Cistrome DAP-seq (O'Malley et al. 2016)
Assay: DAP-seq on PCR-amplified, unmethylated leaf genomic DNA
Peaks: 10822
Target rule: peak summit from 1,000 bp upstream to 200 bp downstream of the gene start

Genes with a peak near their start (2715):
3xHMG-box2, 4CL1, 5PTase12, A/N-InvA, A/N-InvD, AAC2, AACT1, AAE15, AAE7, AAK6, ABC1, ABCA11, ABCA12, ABCB17, ABCC11, ABCC5, ABCE2, ABCE3, ABCG19, ABCG29, ABCG32, ABIL3, ABR1, ACO1, ACR9,
ACT8, ACX2, ACYB-2, ADA2A, ADF2, ADK, ADK1, ADT2, ADT6, AER, AFH1, AGD5, AGD8, AGL13, AGL15, AGL21, AGL30, AGL33, AGL38, AGL79, AGL86, AGL97, AGL99, AGO2, AIL7,
AK-LYS1, AKR2, AKR4C10, AL5, ALB3, ALDH10A8, ALDH10A9, ALE2, ALP, AO4, AP3, APC3, APPB1, APT4, APY1, AR192, ARAD1, ARC3, ARF3, ARK2, ARK3, ARLA1C, ARP2, ARP5, ArRABA1h,
ASA1, ASB1, ASG5, ASHH4, ASHR2, ASIL2, ASY2, AT1G01270, AT1G01320, AT1G01440, AT1G01448, AT1G01471, AT1G01540, AT1G01660, AT1G01725, AT1G01730, AT1G01870, AT1G01910, AT1G02160, AT1G02210, AT1G02590, AT1G02660, AT1G02670, AT1G02760, AT1G03290,
AT1G03365, AT1G03743, AT1G03746, AT1G03910, AT1G03940, AT1G03982, AT1G03990, AT1G04320, AT1G04778, AT1G05030, AT1G05070, AT1G05080, AT1G05205, AT1G05430, AT1G05510, AT1G05615, AT1G05790, AT1G05805, AT1G05950, AT1G06170, AT1G06690, AT1G06790, AT1G06930, AT1G07040, AT1G07160,
AT1G07170, AT1G07175, AT1G07210, AT1G07300, AT1G07470, AT1G07500, AT1G07660, AT1G07700, AT1G07760, AT1G07920, AT1G08710, AT1G09026, AT1G09176, AT1G09510, AT1G09520, AT1G09550, AT1G09590, AT1G09600, AT1G10180, AT1G10640, AT1G10745, AT1G10750, AT1G11010, AT1G11020, AT1G11060,
AT1G11070, AT1G11125, AT1G11170, AT1G11230, AT1G11270, AT1G11360, AT1G11370, AT1G11380, AT1G11490, AT1G11500, AT1G11700, AT1G11785, AT1G12150, AT1G12160, AT1G12190, AT1G12660, AT1G12663, AT1G12665, AT1G13370, AT1G13380, AT1G13670, AT1G13760, AT1G13930, AT1G14180, AT1G14560,
AT1G14600, AT1G14950, AT1G15165, AT1G15170, AT1G15670, AT1G15800, AT1G15810, AT1G16080, AT1G16250, AT1G16690, AT1G17090, AT1G17340, AT1G17360, AT1G17450, AT1G17540, AT1G17570, AT1G17670, AT1G17744, AT1G17790, AT1G18170, AT1G18415, AT1G18720, AT1G18760, AT1G18940, AT1G19086,
AT1G19110, AT1G19490, AT1G20040, AT1G20170, AT1G20180, AT1G20240, AT1G20370, AT1G20770, AT1G20795, AT1G20810, AT1G20816, AT1G20823, AT1G20870, AT1G20875, AT1G20967, AT1G20970, AT1G21000, AT1G21070, AT1G21140, AT1G21400, AT1G21475, AT1G21975, AT1G22180, AT1G22460, AT1G22540,
AT1G22660, AT1G22730, AT1G22750, AT1G22810, AT1G22830, AT1G23037, AT1G23070, AT1G23220, AT1G23700, AT1G23720, AT1G23780, AT1G23965, AT1G24030, AT1G24040, AT1G24145, AT1G24220, AT1G24510, AT1G25420, AT1G25422, AT1G25988, AT1G26200, AT1G26250, AT1G27060, AT1G27210, AT1G27213,
AT1G27420, AT1G27530, AT1G27900, AT1G28040, AT1G28180, AT1G28250, AT1G28281, AT1G28640, AT1G28700, AT1G28815, AT1G28930, AT1G29070, AT1G29680, AT1G29730, AT1G29800, AT1G30250, AT1G30473, AT1G30630, AT1G30640, AT1G30800, AT1G30814, AT1G30830, AT1G30925, AT1G31050, AT1G31240,
AT1G31310, AT1G31410, AT1G31670, AT1G31690, AT1G31760, AT1G31835, AT1G32260, AT1G32290, AT1G32410, AT1G32600, AT1G32880, AT1G33265, AT1G33270, AT1G33360, AT1G33420, AT1G33709, AT1G33710, AT1G33810, AT1G33870, AT1G33890, AT1G33900, AT1G34200, AT1G34280, AT1G34340, AT1G34480,
AT1G34640, AT1G35290, AT1G36095, AT1G36745, AT1G36920, AT1G37000, AT1G38950, AT1G43580, AT1G43630, AT1G43980, AT1G44010, AT1G44094, AT1G44160, AT1G44890, AT1G44940, AT1G44990, AT1G45229, AT1G45238, AT1G45240, AT1G45242, AT1G45246, AT1G45688, AT1G47330, AT1G47497, AT1G47570,
AT1G47610, AT1G47660, AT1G47970, AT1G48100, AT1G48220, AT1G48450, AT1G48460, AT1G48690, AT1G48698, AT1G49140, AT1G49170, AT1G49420, AT1G49640, AT1G49650, AT1G49680, AT1G49830, AT1G49832, AT1G49870, AT1G50020, AT1G50190, AT1G50380, AT1G50470, AT1G50659, AT1G50680, AT1G50690,
AT1G50720, AT1G50760, AT1G50770, AT1G50780, AT1G50790, AT1G50930, AT1G51090, AT1G51210, AT1G51480, AT1G51810, AT1G51820, AT1G51830, AT1G51915, AT1G51920, AT1G51980, AT1G52000, AT1G52310, AT1G52343, AT1G52347, AT1G52590, AT1G52600, AT1G52630, AT1G52660, AT1G52680, AT1G52825,
AT1G52857, AT1G53010, AT1G53035, AT1G53250, AT1G53600, AT1G53633, AT1G53635, AT1G53935, AT1G54215, AT1G54410, AT1G54420, AT1G54530, AT1G54575, AT1G54740, AT1G54790, AT1G54860, AT1G54870, AT1G55050, AT1G55152, AT1G55630, AT1G55675, AT1G55880, AT1G55890, AT1G56100, AT1G56220,
AT1G56555, AT1G56660, AT1G56680, AT1G56690, AT1G57613, AT1G57720, AT1G58070, AT1G58420, AT1G59570, AT1G59630, AT1G59910, AT1G60380, AT1G60590, AT1G60700, AT1G60760, AT1G60840, AT1G61100, AT1G61400, AT1G61430, AT1G61910, AT1G61920, AT1G62120, AT1G62150, AT1G62160, AT1G62320,
AT1G62420, AT1G62730, AT1G62870, AT1G63140, AT1G63420, AT1G63740, AT1G63870, AT1G63950, AT1G64185, AT1G64190, AT1G64530, AT1G64600, AT1G64650, AT1G64920, AT1G65270, AT1G65280, AT1G65570, AT1G65820, AT1G65907, AT1G66045, AT1G66260, AT1G66360, AT1G66510, AT1G66900, AT1G67000,
AT1G67150, AT1G67800, AT1G67850, AT1G67855, AT1G67865, AT1G68185, AT1G68230, AT1G68260, AT1G68400, AT1G68600, AT1G68660, AT1G69252, AT1G69510, AT1G69710, AT1G70100, AT1G70280, AT1G70680, AT1G70780, AT1G70782, AT1G70820, AT1G70870, AT1G70944, AT1G71060, AT1G71410, AT1G71490,
AT1G72125, AT1G72220, AT1G72410, AT1G72430, AT1G72460, AT1G72550, AT1G73090, AT1G73390, AT1G73650, AT1G73820, AT1G74140, AT1G74300, AT1G74350, AT1G74630, AT1G75060, AT1G75070, AT1G75260, AT1G75510, AT1G75590, AT1G75760, AT1G76170, AT1G76230, AT1G76380, AT1G76550, AT1G76600,
AT1G76620, AT1G76670, AT1G76740, AT1G76780, AT1G76920, AT1G77100, AT1G77122, AT1G77138, AT1G77400, AT1G77420, AT1G77525, AT1G77530, AT1G77770, AT1G78040, AT1G78310, AT1G78550, AT1G78810, AT1G78860, AT1G78940, AT1G78995, AT1G79060, AT1G80140, AT1G80220, AT1G80880, AT1G80890,
AT2G01010, AT2G01020, AT2G01021, AT2G01023, AT2G01090, AT2G01130, AT2G01220, AT2G01680, AT2G01913, AT2G02061, AT2G02520, AT2G02600, AT2G02970, AT2G03040, AT2G03290, AT2G03350, AT2G03420, AT2G03630, AT2G03700, AT2G04037, AT2G04039, AT2G04280, AT2G04570, AT2G04740, AT2G04830,
AT2G05500, AT2G05580, AT2G05765, AT2G05786, AT2G05790, AT2G06960, AT2G07362, AT2G07440, AT2G07505, AT2G07687, AT2G07981, AT2G08986, AT2G10537, AT2G11005, AT2G12875, AT2G12880, AT2G12945, AT2G13125, AT2G13273, AT2G13422, AT2G13550, AT2G13660, AT2G14860, AT2G14870, AT2G14878,
AT2G14880, AT2G15300, AT2G15420, AT2G15590, AT2G15980, AT2G16290, AT2G16340, AT2G16668, AT2G16870, AT2G16955, AT2G16960, AT2G17140, AT2G17295, AT2G17340, AT2G17930, AT2G17940, AT2G18010, AT2G18370, AT2G18560, AT2G18917, AT2G18930, AT2G19010, AT2G19060, AT2G19210, AT2G19290,
AT2G19460, AT2G19750, AT2G20070, AT2G20280, AT2G20870, AT2G21010, AT2G21080, AT2G21237, AT2G21260, AT2G21440, AT2G21820, AT2G21830, AT2G22050, AT2G22320, AT2G22530, AT2G22960, AT2G23680, AT2G23780, AT2G24030, AT2G24360, AT2G24580, AT2G24650, AT2G25010, AT2G25250, AT2G25310,
AT2G25320, AT2G25330, AT2G25500, AT2G25565, AT2G25760, AT2G26135, AT2G26230, AT2G26240, AT2G26270, AT2G26355, AT2G26840, AT2G27090, AT2G27402, AT2G27500, AT2G28085, AT2G28130, AT2G28140, AT2G28200, AT2G28270, AT2G28315, AT2G28320, AT2G28390, AT2G29290, AT2G29370, AT2G29605,
AT2G30000, AT2G30180, AT2G30450, AT2G30530, AT2G30600, AT2G30700, AT2G30780, AT2G31018, AT2G31560, AT2G31590, AT2G31725, AT2G31790, AT2G31850, AT2G31985, AT2G32020, AT2G32295, AT2G32340, AT2G32520, AT2G32600, AT2G32905, AT2G32910, AT2G33000, AT2G33051, AT2G33190, AT2G33520,
AT2G33780, AT2G34020, AT2G34050, AT2G34150, AT2G34186, AT2G34190, AT2G34310, AT2G34620, AT2G35120, AT2G35380, AT2G35612, AT2G35637, AT2G35730, AT2G35795, AT2G35820, AT2G36500, AT2G36520, AT2G36560, AT2G36600, AT2G36650, AT2G36770, AT2G36815, AT2G36835, AT2G36950, AT2G37020,
AT2G37070, AT2G37540, AT2G37780, AT2G37870, AT2G37900, AT2G38150, AT2G38240, AT2G38370, AT2G38800, AT2G39000, AT2G39020, AT2G39500, AT2G39560, AT2G39630, AT2G39640, AT2G39855, AT2G40480, AT2G40960, AT2G41390, AT2G41840, AT2G41905, AT2G41970, AT2G42030, AT2G42270, AT2G42300,
AT2G42330, AT2G42470, AT2G42560, AT2G42730, AT2G42860, AT2G42940, AT2G42950, AT2G43110, AT2G43261, AT2G43270, AT2G43620, AT2G43630, AT2G43720, AT2G43730, AT2G43800, AT2G43930, AT2G44120, AT2G44360, AT2G44640, AT2G44730, AT2G44798, AT2G45020, AT2G45120, AT2G45260, AT2G45290,
AT2G45460, AT2G45500, AT2G45685, AT2G45860, AT2G46000, AT2G46120, AT2G46170, AT2G46230, AT2G46360, AT2G46495, AT2G46810, AT2G46995, AT2G47200, AT2G47210, AT2G47485, AT2G47530, AT2G47740, AT2G47780, AT2G47790, AT2G47870, AT2G47960, AT2G48121, AT3G01210, AT3G01326, AT3G01350,
AT3G01360, AT3G01560, AT3G01660, AT3G01720, AT3G01730, AT3G01850, AT3G01860, AT3G02120, AT3G02300, AT3G02420, AT3G02715, AT3G02790, AT3G03150, AT3G03280, AT3G03330, AT3G03400, AT3G03456, AT3G04525, AT3G04650, AT3G04732, AT3G04960, AT3G05150, AT3G05260, AT3G05500, AT3G05510,
AT3G05610, AT3G05640, AT3G05685, AT3G05936, AT3G06170, AT3G06335, AT3G06440, AT3G06570, AT3G06760, AT3G06962, AT3G07273, AT3G07290, AT3G07440, AT3G07480, AT3G07522, AT3G07620, AT3G08505, AT3G08630, AT3G08870, AT3G08880, AT3G08910, AT3G08920, AT3G08930, AT3G09160, AT3G09360,
AT3G09620, AT3G09860, AT3G09990, AT3G10015, AT3G10040, AT3G10526, AT3G10590, AT3G10790, AT3G10986, AT3G10990, AT3G11000, AT3G11250, AT3G11385, AT3G11640, AT3G11773, AT3G11780, AT3G12000, AT3G12010, AT3G12012, AT3G12040, AT3G12190, AT3G12320, AT3G12350, AT3G12385, AT3G12390,
AT3G12502, AT3G12710, AT3G12940, AT3G12965, AT3G13010, AT3G13140, AT3G13180, AT3G13190, AT3G13230, AT3G13275, AT3G13277, AT3G13510, AT3G13770, AT3G13845, AT3G13882, AT3G14160, AT3G14170, AT3G14220, AT3G14280, AT3G14330, AT3G14340, AT3G14430, AT3G14452, AT3G14560, AT3G14860,
AT3G14981, AT3G15010, AT3G15111, AT3G15140, AT3G15180, AT3G15350, AT3G15534, AT3G15570, AT3G15650, AT3G15860, AT3G15870, AT3G15960, AT3G16660, AT3G16680, AT3G17190, AT3G17270, AT3G17350, AT3G17370, AT3G17380, AT3G17400, AT3G17490, AT3G17520, AT3G17530, AT3G17640, AT3G17675,
AT3G18170, AT3G18230, AT3G18291, AT3G18300, AT3G18362, AT3G18460, AT3G18500, AT3G18530, AT3G18570, AT3G18940, AT3G18957, AT3G18960, AT3G19085, AT3G19340, AT3G19430, AT3G19515, AT3G19520, AT3G19540, AT3G19680, AT3G20010, AT3G20015, AT3G20220, AT3G20555, AT3G20620, AT3G21320,
AT3G21330, AT3G21340, AT3G21900, AT3G21945, AT3G21960, AT3G21990, AT3G22020, AT3G22040, AT3G22142, AT3G22540, AT3G22968, AT3G22970, AT3G23270, AT3G23310, AT3G23460, AT3G23650, AT3G23660, AT3G23700, AT3G23740, AT3G23955, AT3G24020, AT3G24200, AT3G24250, AT3G24330, AT3G24490,
AT3G24516, AT3G24517, AT3G24640, AT3G25400, AT3G25550, AT3G25719, AT3G25720, AT3G25727, AT3G25840, AT3G26140, AT3G26630, AT3G27027, AT3G27416, AT3G27420, AT3G27470, AT3G27550, AT3G27555, AT3G28040, AT3G28216, AT3G28220, AT3G28330, AT3G28480, AT3G28550, AT3G28580, AT3G28700,
AT3G28850, AT3G29040, AT3G29095, AT3G29110, AT3G30805, AT3G30845, AT3G31051, AT3G32150, AT3G32940, AT3G41761, AT3G41762, AT3G41768, AT3G41979, AT3G42060, AT3G42380, AT3G42570, AT3G42725, AT3G43120, AT3G43170, AT3G43520, AT3G43660, AT3G43990, AT3G44610, AT3G44755, AT3G44780,
AT3G44805, AT3G44810, AT3G45180, AT3G45190, AT3G45220, AT3G45320, AT3G45410, AT3G45530, AT3G45673, AT3G46340, AT3G46680, AT3G46770, AT3G46875, AT3G46890, AT3G46901, AT3G47550, AT3G47590, AT3G47800, AT3G47890, AT3G48120, AT3G48344, AT3G48410, AT3G48420, AT3G48460, AT3G48515,
AT3G48830, AT3G49100, AT3G49160, AT3G49420, AT3G49668, AT3G49790, AT3G49796, AT3G49840, AT3G50200, AT3G50270, AT3G50280, AT3G50337, AT3G50350, AT3G50505, AT3G50650, AT3G50651, AT3G50764, AT3G50895, AT3G51070, AT3G51075, AT3G51090, AT3G51265, AT3G51270, AT3G51560, AT3G52070,
AT3G52072, AT3G52100, AT3G52390, AT3G52510, AT3G52610, AT3G52960, AT3G53235, AT3G53370, AT3G53470, AT3G54310, AT3G54470, AT3G54910, AT3G55470, AT3G55520, AT3G55680, AT3G55690, AT3G56030, AT3G56200, AT3G56220, AT3G56250, AT3G56510, AT3G57072, AT3G57280, AT3G57370, AT3G57380,
AT3G57440, AT3G57490, AT3G57620, AT3G57630, AT3G57680, AT3G57790, AT3G57980, AT3G58110, AT3G58230, AT3G58280, AT3G58380, AT3G58530, AT3G58600, AT3G58720, AT3G58830, AT3G59180, AT3G59250, AT3G59260, AT3G59320, AT3G59470, AT3G59950, AT3G60150, AT3G60590, AT3G61410, AT3G61540,
AT3G61660, AT3G61670, AT3G61678, AT3G61763, AT3G61770, AT3G61950, AT3G61980, AT3G62270, AT3G62336, AT3G62370, AT3G62620, AT3G62640, AT3G62710, AT3G62860, AT3G62920, AT3G62930, AT3G62940, AT3G62950, AT3G63233, AT3G63270, AT3G63290, AT3G63380, AT3G63400, AT4G00200, AT4G00280,
AT4G00840, AT4G00920, AT4G01245, AT4G01335, AT4G01533, AT4G01535, AT4G01897, AT4G02030, AT4G02180, AT4G02420, AT4G02480, AT4G02900, AT4G02930, AT4G02950, AT4G03010, AT4G03030, AT4G03120, AT4G03135, AT4G03260, AT4G03600, AT4G03610, AT4G03630, AT4G03728, AT4G04190, AT4G04601,
AT4G05160, AT4G05340, AT4G05350, AT4G05360, AT4G05370, AT4G05470, AT4G08263, AT4G08267, AT4G08280, AT4G08455, AT4G08530, AT4G08730, AT4G08867, AT4G08868, AT4G08960, AT4G09040, AT4G09100, AT4G09440, AT4G09450, AT4G09520, AT4G09647, AT4G09731, AT4G09950, AT4G10130, AT4G10140,
AT4G10530, AT4G10660, AT4G10750, AT4G11210, AT4G11430, AT4G11680, AT4G11690, AT4G11730, AT4G11810, AT4G11910, AT4G12005, AT4G12280, AT4G12432, AT4G12545, AT4G12617, AT4G13270, AT4G13445, AT4G13490, AT4G13495, AT4G13575, AT4G13710, AT4G13790, AT4G13860, AT4G13955, AT4G14050,
AT4G14240, AT4G14272, AT4G14310, AT4G14315, AT4G14360, AT4G14548, AT4G14600, AT4G14720, AT4G15120, AT4G15240, AT4G15545, AT4G16105, AT4G16140, AT4G16190, AT4G16260, AT4G16550, AT4G16695, AT4G16710, AT4G16765, AT4G17000, AT4G17360, AT4G17370, AT4G17616, AT4G17930, AT4G18255,
AT4G18280, AT4G18372, AT4G18375, AT4G18596, AT4G18630, AT4G18690, AT4G18900, AT4G18920, AT4G19006, AT4G19130, AT4G19140, AT4G19190, AT4G19480, AT4G19970, AT4G20150, AT4G20250, AT4G20450, AT4G20840, AT4G21216, AT4G21460, AT4G21770, AT4G21780, AT4G21926, AT4G22235, AT4G22265,
AT4G22400, AT4G22592, AT4G22640, AT4G22650, AT4G22820, AT4G23360, AT4G23420, AT4G23432, AT4G23460, AT4G23500, AT4G23540, AT4G23610, AT4G23760, AT4G23840, AT4G23885, AT4G24050, AT4G24170, AT4G24175, AT4G24320, AT4G24420, AT4G25250, AT4G25580, AT4G25845, AT4G25920, AT4G26120,
AT4G26130, AT4G26180, AT4G26255, AT4G26460, AT4G26540, AT4G26620, AT4G26770, AT4G26790, AT4G26980, AT4G27250, AT4G27870, AT4G28000, AT4G28025, AT4G28030, AT4G28060, AT4G28162, AT4G28170, AT4G28440, AT4G28564, AT4G28670, AT4G28740, AT4G28990, AT4G29090, AT4G29390, AT4G29400,
AT4G29450, AT4G29490, AT4G29700, AT4G29890, AT4G29905, AT4G29930, AT4G30040, AT4G30050, AT4G30060, AT4G30090, AT4G30310, AT4G30490, AT4G30500, AT4G30750, AT4G30825, AT4G30830, AT4G30880, AT4G30910, AT4G30990, AT4G31030, AT4G31040, AT4G31250, AT4G31340, AT4G31350, AT4G31360,
AT4G31460, AT4G31510, AT4G31620, AT4G31960, AT4G32060, AT4G32290, AT4G32790, AT4G32870, AT4G33590, AT4G33610, AT4G33666, AT4G33690, AT4G33770, AT4G33830, AT4G33840, AT4G33970, AT4G34215, AT4G34320, AT4G34800, AT4G34910, AT4G34930, AT4G35150, AT4G35220, AT4G35519, AT4G35589,
AT4G35670, AT4G35750, AT4G35837, AT4G35840, AT4G35850, AT4G36032, AT4G36420, AT4G36560, AT4G36840, AT4G37180, AT4G37210, AT4G37480, AT4G37530, AT4G38020, AT4G38060, AT4G38070, AT4G38215, AT4G38250, AT4G38370, AT4G38540, AT4G38820, AT4G38930, AT4G39040, AT4G39240, AT4G39280,
AT4G39300, AT4G39380, AT4G39756, AT4G40011, AT5G01175, AT5G01250, AT5G01300, AT5G01595, AT5G01860, AT5G01910, AT5G01950, AT5G01960, AT5G02160, AT5G02450, AT5G02502, AT5G02505, AT5G02510, AT5G02580, AT5G02615, AT5G02700, AT5G02710, AT5G02760, AT5G02811, AT5G02815, AT5G02890,
AT5G03010, AT5G03285, AT5G03700, AT5G03820, AT5G03830, AT5G03995, AT5G04070, AT5G04250, AT5G04270, AT5G04500, AT5G04790, AT5G04800, AT5G05010, AT5G05090, AT5G05130, AT5G05670, AT5G05720, AT5G05750, AT5G05900, AT5G06010, AT5G06060, AT5G06130, AT5G06685, AT5G06970, AT5G06980,
AT5G07020, AT5G07080, AT5G07090, AT5G07140, AT5G07160, AT5G07315, AT5G07340, AT5G07380, AT5G07710, AT5G08075, AT5G08220, AT5G08391, AT5G08440, AT5G08500, AT5G08760, AT5G08770, AT5G08780, AT5G09430, AT5G09540, AT5G09630, AT5G09700, AT5G09780, AT5G09830, AT5G09840, AT5G09995,
AT5G10020, AT5G10050, AT5G10070, AT5G10080, AT5G10340, AT5G10350, AT5G10530, AT5G10580, AT5G10605, AT5G10890, AT5G10946, AT5G10970, AT5G11140, AT5G11280, AT5G11400, AT5G11410, AT5G11490, AT5G11560, AT5G11620, AT5G11700, AT5G11900, AT5G11970, AT5G11980, AT5G11990, AT5G12040,
AT5G12060, AT5G12090, AT5G12150, AT5G12440, AT5G12460, AT5G12930, AT5G13100, AT5G13130, AT5G13890, AT5G13900, AT5G14011, AT5G14140, AT5G14440, AT5G14450, AT5G14510, AT5G14560, AT5G15022, AT5G15050, AT5G15175, AT5G15300, AT5G15620, AT5G15948, AT5G15950, AT5G16010, AT5G16280,
AT5G16350, AT5G16930, AT5G16950, AT5G17110, AT5G17140, AT5G17160, AT5G17233, AT5G17410, AT5G17460, AT5G17570, AT5G17670, AT5G17847, AT5G17850, AT5G17980, AT5G18037, AT5G18040, AT5G18190, AT5G18220, AT5G18230, AT5G18245, AT5G18362, AT5G18720, AT5G18730, AT5G18740, AT5G18790,
AT5G18800, AT5G18910, AT5G19030, AT5G19210, AT5G19370, AT5G19390, AT5G19440, AT5G19485, AT5G19580, AT5G19850, AT5G19890, AT5G20120, AT5G20160, AT5G20580, AT5G20950, AT5G21005, AT5G21280, AT5G22120, AT5G22200, AT5G22210, AT5G22700, AT5G22788, AT5G22840, AT5G22970, AT5G23340,
AT5G23535, AT5G23575, AT5G23760, AT5G23950, AT5G23989, AT5G24000, AT5G24080, AT5G24170, AT5G24355, AT5G24370, AT5G24570, AT5G24620, AT5G24650, AT5G24710, AT5G24750, AT5G25100, AT5G25425, AT5G25430, AT5G25820, AT5G26010, AT5G26050, AT5G26060, AT5G26070, AT5G26270, AT5G26600,
AT5G26640, AT5G26680, AT5G26810, AT5G26912, AT5G26990, AT5G27395, AT5G27400, AT5G27410, AT5G27460, AT5G27470, AT5G27967, AT5G28052, AT5G28160, AT5G28288, AT5G28730, AT5G28740, AT5G29044, AT5G29210, AT5G29231, AT5G33399, AT5G33439, AT5G34882, AT5G35320, AT5G35480, AT5G35510,
AT5G35540, AT5G35580, AT5G35690, AT5G35695, AT5G35740, AT5G35753, AT5G35760, AT5G36002, AT5G37130, AT5G37250, AT5G37320, AT5G37460, AT5G37760, AT5G38005, AT5G38160, AT5G38250, AT5G38260, AT5G38810, AT5G38820, AT5G38895, AT5G39090, AT5G39470, AT5G39580, AT5G39590, AT5G39870,
AT5G39880, AT5G39970, AT5G40020, AT5G40190, AT5G40600, AT5G40660, AT5G40670, AT5G40690, AT5G40847, AT5G41071, AT5G41110, AT5G41380, AT5G41640, AT5G41765, AT5G41774, AT5G41780, AT5G42010, AT5G42232, AT5G42290, AT5G42310, AT5G42510, AT5G42591, AT5G42635, AT5G42640, AT5G42740,
AT5G42765, AT5G42770, AT5G43185, AT5G43401, AT5G44260, AT5G44310, AT5G44375, AT5G44590, AT5G45500, AT5G45950, AT5G45990, AT5G46295, AT5G46300, AT5G46530, AT5G46600, AT5G47170, AT5G47310, AT5G47340, AT5G47400, AT5G47430, AT5G47635, AT5G47660, AT5G48110, AT5G48385, AT5G48412,
AT5G48480, AT5G48570, AT5G48830, AT5G48835, AT5G49250, AT5G49350, AT5G49690, AT5G49700, AT5G49990, AT5G50020, AT5G50030, AT5G50090, AT5G50780, AT5G51105, AT5G51110, AT5G51130, AT5G51280, AT5G51780, AT5G51830, AT5G51890, AT5G51900, AT5G51920, AT5G52090, AT5G52150, AT5G52380,
AT5G52430, AT5G52930, AT5G52975, AT5G53020, AT5G53045, AT5G53048, AT5G53050, AT5G53110, AT5G53220, AT5G53260, AT5G53270, AT5G53440, AT5G54067, AT5G54100, AT5G54130, AT5G54320, AT5G54450, AT5G54820, AT5G55040, AT5G55150, AT5G55270, AT5G55670, AT5G55856, AT5G56100, AT5G56140,
AT5G56369, AT5G56452, AT5G56690, AT5G56960, AT5G57150, AT5G57230, AT5G57500, AT5G57567, AT5G57890, AT5G58020, AT5G58030, AT5G58330, AT5G58412, AT5G58510, AT5G58520, AT5G58900, AT5G58920, AT5G59305, AT5G59460, AT5G59790, AT5G60010, AT5G60270, AT5G60285, AT5G60290, AT5G60370,
AT5G60580, AT5G60590, AT5G60670, AT5G60710, AT5G61180, AT5G61240, AT5G61280, AT5G61300, AT5G61390, AT5G61400, AT5G61490, AT5G61680, AT5G61750, AT5G61865, AT5G62360, AT5G62576, AT5G62580, AT5G62650, AT5G62830, AT5G62970, AT5G63000, AT5G63170, AT5G63300, AT5G63490, AT5G64030,
AT5G64150, AT5G64395, AT5G64640, AT5G64830, AT5G65000, AT5G65005, AT5G65030, AT5G65120, AT5G65260, AT5G65300, AT5G65440, AT5G65490, AT5G65495, AT5G65520, AT5G65530, AT5G66070, AT5G66250, AT5G66490, AT5G66550, AT5G66558, AT5G66562, AT5G66564, AT5G66567, AT5G66580, AT5G66790,
AT5G66960, AT5G66970, AT5G67410, AT5G67460, AT5G67540, ATA27, ATCES1, ATCHX1, ATCSLB05, ATE1, ATG18C, ATG2, ATG8B, ATGRIP, ATKRS-1, ATL4H, ATL5, ATMND1, ATOEP16-2, ATOZI1, ATPUP13, ATRER1C1, ATS, ATSBT5.2, AtSec20,
ATSYP24, ATXR6, AZI1, BAG1, BAM4, BAM7, BBX13, BCAT-2, BCP1, BEE1, BEN1, BG1, BGAL16, BGLU10, BGLU21, BGLU22, BGLU36, BGLU44, BI1, BIM2, BIN4, BKI1, BOA, BOB1, BPM5,
BRCA1, BRM, BRX-LIKE3, BSH, BSK1, BT5, BUB3.1, BUB3.2, BUG22, bZIP70, CAD6, CAF1a, CALS5, CAM3, CARB, CASP5, CAT1, CAT3, CAX3, CAX9, CBF2, CBL5, CBSX3, CBSX6, CCP2,
CCP3, CCR1, CDC20.2, CES101, CESA10, CESA4, CF9, CFM2, CHR34, CHX25, chx28, CID3, CIP4.1, CIP8, CIPK13, CIPK18, CIPK20, CIPK26, CKL2, ckl3, CKS, CKX5, CLC-E, CLE27, CLE3,
CLE4, CLE40, CLE45, CLE9, CLPB3, CLS, CLT1, CNGC12, CNGC18, COAD, COBL1, COG0212, COPT2, COX19-2, CPB, CPC, CPK15, CPK23, CPK29, cPT4, CR88, CRB, CRF6, CRK10, CRK30,
CRK32, CRK36, CRL, CRP4, CRR2, CRS1, CRSH, CSA1, CSDP1, CSLA07, CSLB03, CSLD6, CUC3, CUL2, CW9, CWINV5, CWLP, CXE18, CYCA3;4, CYCB2;2, CYCB2;4, CYCB3;1, CYCD3;1, CYCD3;2, CYCP2;1,
CYP703A2, CYP705A13, CYP706A5, CYP71A15, CYP71A16, CYP71A19, CYP71B2, CYP72A7, CYP72A8, CYP79F1, CYP81F2, CYP81K1, CYP86A2, CYP88A3, CYP94B1, CYSB, DAD1, DAR6, DAU1, DDB2, DEG11, DEG3, DEG9, DER1, DET1,
DET2, DG1, DGAT3, DGD1, DGK7, DGS1, DIN11, DJ1B, DL1B, DL1C, DPD1, DRB5, DRD1, DRG1, DRIP1, DRP4A, DRP5A, DSI-1VOC, DSPTP1, DTX35, EBF1, EBS3, ECT6, EDA1, EDA14,
EDA25, EDA30, EDA31, EDA41, EDD1, EGY1, EGY2, EIF2, ELF7, ELI3-1, emb1507, EMB1687, emb2394, EMB2654, EMB2753, EMB3136, EMB93, EMS1, ENODL14, ENODL22, ENODL8, ERD5, ERF13, ERF71, ESP,
ESP3, EXPA13, EXPA14, EXPA21, EXPB4, FCLY, FD4, FEI1, FEI2, FER, Fes1C, FEZ, FIB1, FIB4, FIP2, FIS1B, FKBP12, FLA15, FLS6, FP3, FPS1, FRI, FRL2, FRO6, FRS4,
FRS9, FRUCT5, ftsh10, FTSZ2-1, FUT13, FZL, FZR2, G4, GA20OX5, GAPCP-1, GASA2, GATA12, GATA6, GAUT1, GAUT2, GC5, GDCH, GDH2, GDI, GDPD2, GGPS6, GH3.1, GH3.9, GH9B13, GH9B5,
GIS2, GLB1, GLL22, GLN1;5, GLR2.6, GLR3.4, GLX2-4, GLYI7, GNA1, GNL2, GolS2, GolS3, GONST2, GPAT7, GR1, GRF3, GRF4, GRF8, GRF9, GRP2, GRP2B, GRX480, GSK1, GSNAP, GSTT1,
GSTU16, GSTU20, GSTU8, GT13, GTL1, GulLO1, GulLO6, GUT15, HAB2, HAC5, HAM1, HAT2, HAT3.1, HB-1, HB1, HB22, HBI1, HBP1, HBP5, HBT, HCD1, HCF106, HCF164, HEC1, HIPL2,
HIR1, HMG1, HOL2, Hop2, HR1, HSFA6A, HSFA7A, HSP18.2, HTB11, HWS, HXK3, IAA19, IAA29, IBR10, IBR3, ICK5, IDD1, IDD12, IDH2, IDN2, IMD3, IMPA-9, ING1, INP1, IPK2a,
IPT6, IPT7, iqd17, IQD31, IWS1, J20, JAL31, JAZ6, KAI2, KAT1, KCR1, KCS18, KCS6, KEA2, KINESIN-12B, KNU, KRP6, KUP10, LAC8, LACS6, LAP3, LARP6a, LAS, LAX3, LBD23,
LBD35, LCR1, LCR37, LCR39, LCV1, LDL1, LEA, LEA14, LEA7, LFY, LGO, LGT9, LHCB4.1, LHCB4.2, LIL3:2, LIN2, LIP1, LKP2, LOS1, LOX2, LOX4, LOX6, LPA66, LPPgamma, LRE,
LST8-2, LTP12, LTPG2, LUL3, LysoPL2, M10, MAK10, MAML-4, MAP65-2, MCM3, MDAR4, MDP40, MEB1, MEE12, MEE3, MEE50, MEE51, MEE59, MES10, MES16, MES6, MFDX2, MGP1, MGP3, MHK,
MIR156d, MIR157a, MIR165b, MIR166g, MIR168b, MIR169e, MIR169j, MIR169l, MIR170, MIR171b, MIR173, MIR390a, MIR398c, MIR447c, MIR832, MIR858a, MIR862, MK, MKS1, MLO4, MLP-300B, MLP423, mMDH1, MNS1, MOP10,
MORF3, MPK14, MRL7, mSFC1, MSH1, MSL6, MTACP-1, mtLPD2, MTO3, MYB110, MYB121, MYB14, MYB23, MYB27, MYB34, MYB48, MYB53, MYBR1, MYR1, NAC006, NAC032, NAC067, NAC073, NAC083, NAGS1,
NAI1, NAP1;3, NAP7, NAR1, NATA1, NdhU, NEK4, Nek7, NF-YB1, NF-YB13, NF-YB5, NF-YC6, NFC5, NFD2, NFD6, NFU5, NHX4, NHX6, NIK3, NIP1;2, NOF1, NOXY2, NPSN13, NQR, NRAMP6,
NRPB11, NRPD2A, NRPE5, NS2, NTL, NTMC2T2.1, NTRA, NUDT2, NUDX26, OASB, OHP, OHP2, OLEO3, OMTF3, OPR3, ORA47, ORG1, ORP1A, ORP4B, ORS1, OST1, OVA1, PAA2, PAM68, PAP13,
PAP2, PAP24, PAP28, PAP3, PAP5, PARP2, PAS2, PBB1, PBC1, PBS3, PCAP1, PDE320, PDE334, PDF1.3, PDK, PDLP1, PDS3, PDX1.2, PEPR1, PER4, PEX1, PFA-DSP4, PFK1, PFK3, PGAZAT,
PGL34, PGLP2, PGM, PGM3, PGR3, PGSIP2, PHB5, Phox3, Phox4, PHR2, PHS2, PHT1;8, PHT4;2, PHT4;6, PHYA, PI-4KBETA2, PIF3, PIN3, PIN5, PIRL3, PIRL7, PLDALPHA2, PLDBETA2, PLL3, PLMT,
PLP3b, PMEI1, PMI15, PMS1, PMT1, PnsB4, Pol{lambda}, POP1, POR C, PP2-A1, PP2-A4, PP2-A7, PPC1, PPT2, PPX2, PRA1.B5, PREP2, PRF4, PRH75, PRN, PRR7, PRS2, PS1, PSAD-2, PSAL,
PSAT1, PSB28, PSBP-2, PSD1, PSI-P, PSK2, PSRP2, PSY1, PTB3, PUB13, PUB22, PUB43, PUB49, PUB8, PUM4, PUM5, PUP15, PYK10, PYL1, PYL13, QSOX2, RAB11c, RAB18, RAB6A, RAB8,
RABA4a, RABA5d, RAD4, RAD51B, RALFL14, RALFL22, RALFL31, RAP2.7, RARE1, RBCS1A, RBCS2B, RBE, RBL10, RBL3, RBL5, RBL6, RBP-DR1, RBP47A, RBP47C, RBP47C', RCF3, RD22, RD26, RECA1, REM22,
RFC1, RGLG2, RH20, RHA1, RHD4, RHF1A, RHL2, RHS6, RIBA2, RIC2, RIC7, RKD5, RLP27, RLP36, RLP55, RLP9, ROPGEF4, RP2, RPF3, RPL16A, RPL4, RPN5B, RPS14, RPS15, RPS15AD,
RPS6, RPS9, RPT2, RPT2b, RR20, RRP41, RS40, RTFL7, RTNLB13, RUS3, RUS6, S6K2, SAG101, SAHH2, SAMTL, SAP18, SAR1, SARA1A, SAT32, SAUL1, SBP1, SBP3, SBT3.12, SCAR2, SCPL11,
SCPL19, scpl20, scpl42, SCPL43, SCRL7, SDG11, SDG37, SDG4, SDH2-1, SDP6, SDR5, SE, SGA2, SGF29a, SHB1, SHH1, SHOT1, SHP2, SHS1, SHY2, SIAR1, SIR, SK10, SK13, SK42,
SLAH1, SLG1, SLK3, SMO2-2, SMU2, SNAP33, SNM1, SNRK2.10, SNRK2.3, SNRK2.7, SNZ, SOB3, SOT12, SOT7, SPA1, SPI, SPL10, SPPL2, SPX1, SRD2, SRF4, SRO4, SSL2, ST4C, STIPL1,
STM, STN8, STR16, STRS2, SUC9, SULTR3;2, SULTR4;2, SUP, SUS2, SUT4, SUVH6, SUVR2, SVB, SVP, SVR7, SWA1, SWC2, SWEET14, SWEET4, SWI2, SWI3B, SYD, SYN4, SYP123, SYP132,
SYP41, TADA, TAF12, TAO1, TAP38, TAS1A, TAT7, TBL14, TBL27, TBL45, TBL5, TCP24, TCX2, TED7, TES, TET2, TET9, TFIIB, TGA4, TGA7, TGG1, TGG3, TGH, THFS, TIC21,
Tic22-III, TIC40, Tic62, TIL1, TIM, TIP4;1, TIR, TLP8, TMN6, TOC132, TOC34, TOP1BETA, TOP3A, TPPE, TPPF, TPPG, TPS10, TPS11, TPS14, TRE1, TRFL1, TRFL6, TRFL8, TRM9, TRX2,
TRZ1, TSBtype2, TT12, TT16, TT8, TTN1, TUA4, TUBG1, U2AF35B, UBC12, UBC17, UBC29, UBC36, UBL5, UBP24, UBP4, UBQ13, UBQ9, UCH1, UCH3, UFD1, UGE1, UGP3, UGT73B3, UGT73B4,
UGT73C7, UGT75B2, UGT80B1, UMAMIT17, UMAMIT2, UMAMIT25, UMAMIT31, UMAMIT6, UMAMIT9, UNE16, UNE2, UPF3, UPL7, UPM1, UPP, UPS2, URH2, UTr7, UVI4, UVR8, VAD1, VDD, VHA-C3, VHA-E2, VHP2;2,
VIT1, VPS24.1, VPS26B, VPS28-1, VPS35B, VPS60.1, VTC4, VTC5, VTE5, WAK2, WAK5, WAKL4, WAT1, WAVE2, WES1, WIN2, WIP2, WOX11, WPP1, WRI1, WRKY3, WRKY31, WRKY66, WRR4, XCP2,
XDH2, XT1, XTH21, XTH33, XTH4, XYL4, Y14, YKT61, YLMG1-2, YLS5, YUC10, YUC2, ZFP3, ZFP8, ZIP4

Regulon: SVP binding targets
Family: MADS
Product: K-box region and MADS-box transcription factor family protein
GEO sample: GSM1925405
